Organism: Homo sapiens
Source: Human Phenotype Ontology gene annotations

Genes with this phenotype in their diseases (4):
- BGN (biglycan): X-linked spondyloepimetaphyseal dysplasia (OMIM:300106)
- DDR2 (discoidin domain receptor tyrosine kinase 2): spondyloepimetaphyseal dysplasia-short limb-abnormal calcification syndrome (OMIM:271665)
- GPX4 (glutathione peroxidase 4): Spondylometaphyseal dysplasia, Sedaghatian type (ORPHA:93317, very frequent); spondylometaphyseal dysplasia, Sedaghatian type (OMIM:250220)
- NANS (N-acetylneuraminate synthase): spondyloepimetaphyseal dysplasia, Genevieve type (OMIM:610442)

Phenotype: Long fibula
Disproportionately long fibulae.
Identifier: HP:0003085
Synonyms: Disproportionately long fibula; Long calf bone
Parent terms: is a Abnormal fibula morphology
